Organism: Drosophila melanogaster
Source: FlyBase phenotype annotations (phenotypic class, or the anatomical structure affected)

Genes whose perturbation gives this phenotype (9):
- Abd-B (Abdominal B): Abd-B<iab7-SGA>
- oc (ocelliless): oc<γa1> PMID:8582270; oc<γa1> PMID:8674424; oc<γa1> PMID:1425355; 4 more
- dpp (decapentaplegic): dpp<d-blk> (ectopic) PMID:9428415
- ptc (patched): ptc<S2> (somatic clone) PMID:14704176
- hh (hedgehog): hh<αTub84B.PB> PMID:8674424
- Mad (Mothers against dpp): Mad<1-2> (ectopic, somatic clone) PMID:9428415
- wg (wingless): wg<Act5C.PS> PMID:8674424
- dsh (dishevelled): dsh<6> PMID:8674424
- Axn (Axin): Axn<h> (ectopic, somatic clone) PMID:12403704

Further genes annotated to more specific terms (2):
- CtBP (C-terminal Binding Protein)
- spdo (sanpodo)

Phenotype: frons
An anterior part of the head capsule between the vertex and the clypeus, bounded laterally by the frontal suture and bearing a median ocellus.
Identifier: FBbt:00004488
Parent terms: is a sclerite; part of adult head capsule
Child terms with annotated genes: postfrons (2)
